# GPCR Ligand Binding R-HSA-500792

Organism: Homo sapiens
Source: Enrichr library Reactome 2022
Set type: genes taking part in a curated pathway
Resource: https://reactome.org/download-data

Genes (458):
LPAR6, PTH1R, CCL13, UCN, S1PR1, RXFP4, GPR17, FPR3, TAS2R10, XK, GPHB5, PTGER2, GCG, SSTR5, HCRTR1, XCL1, P2RY4, RRH, TAS2R3, APLNR, FZD7, KEL, UCMA, CCL11, WNT6,
GNB2, PTRH2, S1PR3, GPR37L1, GNG3, TAS1R2, SFTPA2, PTGER1, CXCR3, ADGRE5, HTR1B, TAC3, TAS2R39, TAAR1, TAS2R5, EDN3, OPRL1, NPY4R2, HCAR2, CCL27, NMU, F2RL3, CCL1, GABBR2, GPR4,
HCAR1, GPR37, WNT9A, CRHR1, SMOX, HTR7, EDNRB, ACKR2, GPR31, CXCR2, ADORA1, FZD4, CCKBR, SSTR1, PLPPR1, HCRT, GLP1R, BDKRB2, NMUR1, LHCGR, CXCL1, C5, MTNR1B, F2R, LPAR4,
DRD4, CCL4, FZD9, HTR4, RAMP1, HRH3, GNRHR, RLN2, GPHA2, CHGA, RHO, FZD6, GNG4, ADRB1, SSTR3, LPAR3, CXCL10, TAS2R45, CXCL5, CYSLTR2, OPN5, CALCRL, FSHR, CALCA, SCTR,
NPSR1, PLPPR4, PROK1, UCN3, CXCR1, NPY, GNG7, ADGRE2, CCL19, GPNMB, CCR9, XCR1, S1PR2, GPR35, CPAMD8, UTS2B, TBXA2R, SAA2, QRFP, GRM6, CCR6, APLN, MC3R, TAS2R46, CHRM5,
TAS2R20, TAS1R3, NTS, TAS2R60, AGTR1, GPR143, CCR5, PTAFR, MC4R, GHRH, BDKRB1, CHRM1, GNG2, APP, DRD5, POMC, NPBWR1, OXT, TACR1, FPR1, RXFP2, PTCH1, OPRD1, GPRC6A, CMKLR1,
CCL17, PDYN, NPBWR2, PLPPR5, EDN2, HTR1F, PROK2, EDNRA, MCHR2, TAS1R1, TAAR5, FZD8, NPY1R, GHSR, CRHBP, FPR2, P2RY6, CALCB, NMBR, WNT2B, C5AR1, TAS2R1, TAS2R40, F2RL2, ADRA2B,
PENK, GPR39, GPR65, C1QTNF1, PTGER4, DRD1, ADCYAP1, ADM, CXCL12, NPFFR1, TAS2R13, DHX34, TRHR, CRH, CCL3, IAPP, ANXA1, GPR132, AGXT, SHH, SSTR2, TAAR6, CX3CR1, MRLN, CYSLTR1,
PNOC, XCL2, WNT8A, CCR3, AGTR2, TAS2R38, P2RY13, CCR1, KISS1R, PTGFR, GLP2R, CCL25, TAS2R7, CORT, AVPR1A, PROKR1, EEF1AKMT4-ECE2, MC5R, CCL5, ADRA2A, ADRA1D, ADRA1B, HTR1E, TAS2R19, NPFFR2,
AVPR2, HTR6, PTGIR, CCL20, NPB, SSTR4, PRLH, INSL5, UCN2, FFAR1, OPN1MW3, PRLHR, LTB4R, CCL22, NPY2R, GIPR, WNT3A, C3AR1, TAS2R42, HTR5A, FFAR2, GALR2, OPRK1, VIPR2, TAS2R41,
CNOT6, GALR1, GPBAR1, ADORA2B, GPR55, LPAR2, GNG8, HRH4, CXCR4, OPN1SW, INSL3, CCL3L1, CCL2, GRM8, PPBP, CHRM4, GNB5, WNT2, LHB, CXCL13, FZD1, TSHR, PF4, TRH, RGR,
TAC1, PYY, CX3CL1, HTR1A, PTH2R, OPN3, CD55, ACKR3, VIPR1, HEBP1, CCL7, C5AR2, GHRHR, GRM1, GNRH2, CCR7, TACR2, PTGDR2, WNT8B, GRM5, UTS2, ADM2, LPAR5, NTSR1, PCDHA4,
CXCL6, TAS2R43, ACKR4, FZD10, GPR68, C3, RLN3, GAL, CASR, NLN, DRD3, MC1R, PPAN-P2RY11, KISS1, NLRP3, GNB4, PTHLH, ADRA2C, GNB3, GNG12, GNG10, CXCL2, TSHB, GRM2, PTH2,
CCRL2, WNT7A, PTCH2, PTGER3, CCL16, P2RY1, PCDHA6, HTR1D, TAS2R4, OXER1, SUCNR1, CCR2, SST, RXFP1, S1PR5, RAMP3, PMCH, TAS2R16, WNT16, P2RY14, GNG13, IHH, CXCL8, DRD2, GNAS,
ADGRE1, RAMP2, TAS2R9, PROKR2, TTF2, ADGRE3, WNT9B, WNT11, CCL21, NTSR2, ADORA3, BRS3, MCHR1, EDN1, WNT7B, AVPR1B, P2RY12, GNB1, TAS2R30, TACR3, TAS2R31, HTR2C, CXCL9, PLPPR2, WNT10B,
GNGT2, MC2R, GRM4, GNG5, WNT5A, MTNR1A, GNRH1, S1PR4, TAAR9, NPY5R, SCT, GRM3, GALR3, GRPR, OPRM1, FFAR4, UBD, CCKAR, GNG11, FSHB, HTR2A, CXCL11, WNT1, NPS, PLPPR3,
TAS2R8, GPR183, NPFF, OXTR, ADCYAP1R1, CCL28, HCAR3, GPER1, OPN4, HRH2, MLNR, P2RY2, CXCR5, CXCL3, CALCR, TAAR8, WNT10A, ADRB3, ECE1, RXFP3, QRFPR, WNT3, F2RL1, CHRM3, DHH,
GNGT1, GRM7, RIPK2, TAS2R14, ADRB2, GHRL, TAS2R50, FFAR3, PPY, NPW, GPR18, ADRA1A, CXCR6, PTGDR, ADORA2A, CHRM2, LPAR1, KNG1, LTB4R2, P2RY10, CCL23, FZD2, NMS, UTS2R, ACKR1,
OPN1LW, WNT4, CCR8, CRHR2, OXGR1, NMUR2, CD200R1, CXCL16
